Organism: Homo sapiens
Source: Enrichr library ARCHS4 TFs Coexp
Set type: genes whose expression correlates most with the named gene across public RNA-seq samples
Resource: http://amp.pharm.mssm.edu/archs4

Genes (299):
ABC7-42418200C9.1 AC003002.6 AC006509.7 AC016712.1 AC073055.2 AC091493.1 AC110926.4 AC131263.1 AF131216.1 AFMID ALG14 ANKRD10 APOOL ARID3A ASPA ATAD3C BCDIN3D BCL10 BCL11A BLOC1S3 BPNT1 BROX C10orf95 C1orf167 C1orf56
C2orf92 CA5A CACNA1A CACUL1 CBX6 CCDC149 CCDC163 CCNDBP1 CD47 CDKL1 CEP43 CH17-472G23.2 CHCHD7 CHP1 CHST5 CIROZ CMTM3 CNNM2 CNOT9 CNR2 COA8 CPEB1 CRIPT CSF2RA CTC-281F24.3
CTC-559E9.6 CTD-2369P2.10 CTD-2521M24.4 DAPK2 DCUN1D3 DMC1 DNAJC16 DNAJC3 DNMT3A DPP6 DUSP11 DUX4L28 EMX2 ERCC4 FAAP24 FAM184B FAM76A FBXL20 FBXO43 FKBP9P1 FOXP1 FTH1P25 G6PC2 GANC GBP1P1
GCM1 GLIPR1L2 GLRA1 GPLD1 GPR35 GPR82 GPR85 GTF2H5 GUSBP2 HEPACAM HMGN1P14 HNRNPA1P54 HYPK IAH1 INS KB-1980E6.2 KIAA1210 KLLN KSR2 LETM1 LLNLF-187D8.1 LPIN3 LPO LRRC37A LRTM1
LYPD4 LZTFL1 MAPK7 MARCKSL1P2 MARVELD2 MARVELD3 MAS1 MAST3 MAST4 MED19 MED31 MEIOC MEIS1 MEMO1 METTL13 METTL3 MIDEAS MIER1 MISFA MIX23 MIXL1 MKRN2OS MLC1 MMACHC MOGAT3
MROH8 MRPS17 MRPS17P1 MRPS23 MSTO1 MTHFD2P1 MTMR14 MUL1 MYO3B NEK8 NIFKP4 NIM1K NOCT NOG NPFFR1 NTNG1 NUGGC ODAPH OPN5 OR6K1P OR7D2 OR7E7P OSTN P2RX5-TAX1BP3 PAK1
PAN3 PAQR7 PCDHB1 PCNX2 PDE11A PDE6B PDGFA PDZD7 PGBD4 PHC3 PHKG1 PLA2G4C POFUT4 POLN POU2F3 PPARA PPIL6 PPM1N PPP1R36 PPP2R1A PRXL2C PTGIR RAB12 RAD52 RAD54L2
RANP8 RARS2 RHD RILPL1 RITA1 RNASEH2B RNF122 RNF2 RNF222 RP1-34L19.1 RP11-111M22.2 RP11-113I24.1 RP11-1415C14.3 RP11-1415C14.4 RP11-154D6.2 RP11-163E9.1 RP11-229P13.2 RP11-24B13.2 RP11-350G24.2 RP11-354K4.1 RP11-358L22.2 RP11-43P5.1 RP11-466F5.6 RP11-484L7.1 RP11-515E23.1
RP11-568K15.1 RP11-617J18.1 RP11-627K11.3 RP11-628J14.1 RP11-687F6.4 RP11-689J19.1 RP11-93O17.2 RP4-569D19.5 RP5-928E24.4 RPGRIP1 RPL26L1 RPS3AP46 RSKR RSRC1 SAR1A SCNM1 SCUBE1 SENP2 SERAC1 SERF1A SHE SHOX SLC22A11 SLC25A45 SLC25A48
SLC30A7 SLC35F2 SLC60A2P1 SMC5 SNTG1 SNX22 SPATA17 SPATA4 SRPRB SSH1 STRN3 SULT1A1 SUMF2 SUZ12P1 SYCP3 TBX1 TEKT3 TFAP4 THAP5 THRAP3 THRB TIAL1 TIMM50 TLCD2 TMED4
TMEM248 TMEM68 TNFSF13B TOR1AIP2 TOX4P1 TRAT1 TRIM72 TSEN2 TSGA13 TSLIG1 TSPYL1 TTC39A TTC39C UBE2B UBE2D4 UBE4A UBTFL11 UBTFL9 USP27X VDAC1P8 VOPP1 VRK3 WDR88 XPNPEP3 Z97634.3
ZCWPW2 ZDHHC2 ZNF208 ZNF268 ZNF280B ZNF320 ZNF333 ZNF350 ZNF414 ZNF527 ZNF568 ZNF570 ZNF578 ZNF662 ZNF684 ZNF688 ZNF70 ZNF773 ZNF8 ZNF835 ZNF891 ZNF969P ZNG1E ZSWIM1

Gene set: TOX4 human tf ARCHS4 coexpression
